# HCC1419

Organism: Homo sapiens
Source: Harmonizome dataset DepMap CRISPR Gene Dependency
Set type: cell line
Association: gene-cell line associations by sensitivity of cell line to gene knockdown
Measurement: relative cell proliferation

cell line derived from Breast Carcinoma Tumour (Cell Model Passports, SIDM00882)

Genes (1087):
SLC2A4RG, UCKL1, CHMP4C, RHOB, CA2, ZGPAT, BCAS4, LIME1, TNFRSF6B, GNAS, FYRD1, ZNF652, TPD52L2, SDK1, RBM38, CASS4, ZBTB42, TOB1, RAI1, NT5M, ECPAS, RIPK2, FBXO21, NPBWR2, UEVLD,
PARP10, HOXD1, TRPS1, GRM7, DBT, ESR1, COL6A6, UNC5D, SPDEF, TPBG, SNX16, CEP15, IGF1, C8orf76, SLC16A2, GPAA1, CIC, ZRANB1, CNTN4, BCKDHB, RNF139, SIX4, AMDHD2, DLX3, LHFPL2,
TXNDC2, CLEC4F, PSCA, OR5I1, TRIM6, METRN, PNPO, LY9, STS, HYCC2, CCN5, ZSCAN32, OR2AT4, NEUROD2, FXR2, ZSWIM7, QSOX2, C8orf82, ABLIM1, TAOK1, CDKN1C, CA3, AP1S1, ABHD2, OR5F1,
BAMBI, NXNL2, DGKD, AK8, RBM47, GCSAML, KBTBD7, PPM1K, PITPNB, ZNF148, ESRP1, ANO4, CYP26A1, SYDE1, BLOC1S3, RABEP1, ZNF250, CDHR4, TRIM63, ID4, RAB5IF, SYCE3, ZC2HC1B, GIP, PYCR2,
PLXNA4, HMG20A, GGT7, PEAK3, KAT2B, ZNF79, CCDC71L, LRRC45, ADAMTS16, FTSJ1, C19orf18, TAS2R30, C9orf152, SPSB3, TMEM276, PHPT1, RNFT1, TCAP, RFXAP, ANKHD1, IL20RA, HOXB9, ST8SIA6, SHARPIN, UGGT2,
SIAH2, SOX4, HDAC4, CACFD1, TBX3, ZNF232, OCEL1, TAS2R50, SRGAP1, TYW2, SPAG4, CMKLR1, NUDT14, KLHL13, EMILIN1, R3HCC1, ADAM12, MIEN1, LAPTM4A, ARMCX2, PRKCB, UTF1, SPINT3, SIGLEC6, TFAP2A,
OR2T6, TMEM254, PUS7, SLC22A6, SMCR8, ZNF181, FGFBP3, G3BP2, TFAP2C, DIABLO, PHLDA1, MLC1, UBN2, LCMT2, TUBB3, PAIP2B, OR14I1, ZBTB46, GALNT2, LRP2BP, RAB5A, COQ10B, TP53INP2, ALKBH7, HS1BP3,
CD7, DLG4, GBX2, PNPLA4, UBQLNL, GPR101, SECISBP2L, CTTN, ATG101, LRRC8E, AARD, HOXC13, DMBT1, XKR8, LYRM7, JAKMIP3, RASSF1, PCDHA12, CDK13, MFSD1, SDC4, ZNF395, CIPC, RERG, C2CD4C,
PDPN, CLK1, LUZP1, TSTD1, DKK1, SCRG1, FGD4, GATA3, A2M, RFX6, ACTN2, EFNA2, SLC13A1, RNF144B, R3HDML, BECN1, PLCE1, OSCAR, CHRAC1, NLRP6, AP1G1, EPM2A, B3GNT1, MCCD1, FOXA1,
TNNT1, AZIN1, PCMT1, PCDH20, LAYN, PKP1, MOK, SNX32, CD1D, SCN9A, PDGFD, DEAF1, CLK3, SPACA9, CLRN2, ZNF358, ATXN7L3B, TEX36, TACSTD2, RAB4A, CIMIP2C, VCF1, R3HCC1L, GRINA, CCDC62,
FNDC10, MINK1, ATG3, NIPAL2, STARD3, RBFOX2, PTGES, DEDD2, MBIP, B4GALT7, AKR1C2, PNLIP, NCOA1, KIFC2, RHOD, DRC11, PLEKHD1, ZDHHC18, TAS2R43, PPP1R16A, VAPB, ERBB4, WIPF2, TGFB1, ATG10,
PACRG, SHOC1, CYSLTR2, BCL2L14, TCERG1L, KCTD15, PRDX5, CCNF, IL2, MTERF2, BAALC, H4C3, SCPEP1, CORO1B, CNTN3, ABHD16B, GABRA4, DCTPP1, RIN1, LOXL2, IRX5, NAGPA, NPPC, PHC1, LGALS13,
LGALS7, RAB14, GNG3, TGIF2LX, WDR6, FAM184B, SLCO2A1, MARCHF4, RAB15, ENTR1, TPK1, ETFB, PALS2, UNC119B, EDEM2, MARVELD3, MYOM3, LYPD4, ZNF112, PFKFB2, DAZL, ENGASE, FBXO43, UPF3A, VPS50,
UNC5C, RP1L1, ERBB3, PCGF1, ZACN, OPTC, FBXL6, KRTAP20-2, CPNE9, KCNC1, AP4E1, ONECUT3, ZNF582, SUV39H2, SLC52A2, OR8G5, ABHD8, RPGR, OR13C2, BPNT1, MASP1, FREM1, DIAPH3, MAP3K21, DYNLT2B,
DUSP7, SCML1, ARHGAP5, PRAMEF14, LTA, SORD, NRXN3, GASK1B, TRMT61B, SLURP1, ALPG, OAZ1, GSPT2, STK3, CLEC2A, ERICH6, MTM1, ADAMTSL2, CNTN6, BCO1, MAPKAPK2, SLC15A4, RSRC1, GNG8, PEX11A,
ZNF512, HPGDS, CYP7A1, SIDT2, SHPK, SRR, TRIM45, NGFR, HDGFL2, S1PR5, GPR87, MIDN, ZFAND3, BCOR, NCOA6, RBM3, UBE2K, CSNK1G3, ZFP90, BCAS3, HOXC10, NUDT16, STEAP2, RAB43, ZZZ3,
ZNF768, DBX2, DEFB127, ZNF324B, SULT1C4, TBX5, NGF, USP33, SERPINA4, SLC9A3, PRUNE2, SPHK1, EHD1, OAS3, MTAP, RCHY1, FHIT, MAPK9, DCXR, MYO1F, LPO, TRPM5, GSDMD, FBXO36, CTNNA1,
LRATD1, MAP1LC3A, ATG2B, CES4A, CCDC9, BCDIN3D, NOSTRIN, CBY1, EEF1AKMT2, CLDN20, RAB11A, TBX2, BMP7, MEX3B, CFC1B, GLRA3, BCL7A, AP3D1, OPN1LW, SACK1C, TXLNB, H2BC26, NKX1-2, ZNF260, STAB2,
NHLRC1, MAGEB18, MLH3, TP73, ALDH1B1, OTP, SMG9, PTX4, MAF, GZMA, MAP3K11, SOX2, ADAMTSL3, NFE2L1, CLEC18A, PPTC7, CEMP1, NHSL3, PFN4, CARNS1, CMTM6, ATCAY, QRICH1, GALNT8, ADGRE2,
THEM6, POPDC2, PAGR1, EXOC6B, B4GALNT2, ZFYVE28, PAQR9, COPS9, SLC26A8, COA8, SPAG16, DEFB136, HAGH, HFM1, SETX, LRFN5, SLC7A13, PROCR, EIF1B, CBX6, TAS2R46, RABGAP1, CCDC87, OR2L5, WDR90,
TMEM44, CALHM1, PGAP3, DUSP4, SGCA, STK32C, PADI2, ERCC5, TXNDC16, HRAS, FDX1, CNOT6, MGMT, ASB17, MEX3D, IFT25, LBH, SSH3, EPC1, PDE6B, EXD1, CEP72, ASB15, PAGE2, SLC39A6,
PROCA1, PPFIA3, OR52A1, IL13, DNAI3, TRNP1, BTBD16, SOCS4, SPMIP10, ULK1, TRPV3, DDIT4L, MAMSTR, BAX, HMBS, CNIH2, GPX8, ANP32E, PLEKHG7, VPS39, DNM3, UCK1, RASGRF1, TREX1, OXGR1,
KRTAP10-10, EPGN, CFAP184, WFDC10B, OR4D1, RNF135, ADNP, IL13RA2, GULP1, NPTXR, MFSD11, ZNF326, VMO1, RGCC, MIB1, UCP1, P4HB, VIPR2, GDF3, CHN2, CYP3A4, GPR27, ATP1B4, SORBS2, OR52A5,
SLC6A8, C11orf86, MUC4, TRAPPC9, SLC5A7, BRD1, ZNF106, KDM2B, KIAA1549, SIKE1, DMAC1, ZBED4, ZNF160, KLF14, MTSS1, CLINT1, F3, RCE1, STXBP2, GLRB, PRPSAP1, PCDHA11, DAZAP2, EPM2AIP1, PLXND1,
ZIC3, TIGD4, QPCT, BORCS5, IQCF3, KIF9, MDH2, CYSTM1, AGRN, TYW3, CTXN1, PAIP2, KLHL7, MYCL, CELF1, SCLY, TYR, PCDHAC1, CACNA1B, KATNBL1, LIPT2, C1orf52, C16orf46, ERBB2, ALDH6A1,
TMEM212, ELAPOR1, FPR2, DYNC2H1, ZNF780B, ZNF491, OR52E6, GDPD1, HM13, ZNF140, C12orf60, KCNE3, OR6C65, BNIP3, ZNF562, JOSD1, CDH1, IMPA2, HECTD1, PDIK1L, SYNE1, ZNF223, RALY, RASEF, WNT7A,
FAM47C, ROS1, RSAD2, MICA, H2BC14, TIMMDC1, PHF8, PTGES2, ITGBL1, SLC38A1, SEZ6, NME9, RMND1, PROM1, SLC35A4, CRACR2B, DUSP16, SLC2A2, AQP3, PACS2, RCOR1, HSPA4L, SAR1B, CLPB, GKAP1,
BRMS1, ITFG1, TLCD1, SAC3D1, TRIM21, ATG12, ARHGAP27, ZNF320, UBE2Z, C9orf40, GNG10, H3C7, OXTR, EID1, ASB1, ST18, GAS2, ATP5MK, OR5M11, SELENOW, C18orf63, SH2D5, ZNF511, TMEM151A, GPATCH2,
FFAR4, MAGEB6, FAM24B, F9, HES5, H3C10, ARL4D, ZFX, P2RY12, OR4B1, ATG4B, AIMP2, NAP1L4, PPP1R1B, PAOX, MAPKAPK3, PIAS1, ZIC5, TMED5, ZNF726, PDK3, RAB3A, CACNA1G, CDH26, AK3,
MAZ, ZNF417, KLHL34, CHRND, ALK, SDF2, KDELR1, TLR3, OSBPL5, ZFR2, SP4, SERF2, ZNF750, SMYD5, CHI3L1, SCML2, PTMS, FMOD, ATG7, COX7B2, DNM1, CSNK1G2, MXD4, CD248, DUXA,
OXLD1, CA11, FAM110B, RPTN, ALKBH5, PRMT6, DPP7, EPCAM, WDR41, ZNF587, ARRDC5, TECPR1, PHLDB3, IL18, HGH1, ZNF165, ADRB2, COX7A1, SMURF1, USF2, SLMAP, MS4A7, OR5D16, DRD1, KAT7,
XKR7, FAM168A, FMC1, DHCR7, SFT2D3, SPG11, SESN1, MRI1, GPC1, GIT2, WIPI2, PIERCE1, PSG4, OR1L1, OLFML2B, ZNF132, TXK, OSBPL6, ZNF644, L3MBTL4, CYRIB, DHRS7, KLHL35, ARHGAP32, RSPH3,
HDLBP, OTOL1, ZNF695, PNMA1, RGS3, PPM1G, HYKK, ATP5MC1, TREML2, ERV3-1, EFCAB7, PLEKHH1, KMO, DRAM2, TMEM186, OR52D1, SLC4A1AP, MKNK2, KNG1, OR5W2, SMG8, USP40, TMEM109, ITGA9, GFY,
SSX5, ODF2L, FKBP1A, PNMA2, OSCP1, KHDC4, NDUFAF4, GSTM3, CD99L2, PCDHB10, IGDCC3, SCAMP2, LHX9, TP53I3, SUV39H1, DDX19B, GPAM, YME1L1, KCNT1, AP1M2, SLC25A22, CAPN2, PDE4C, GRK2, KMT5B,
C11orf68, VAX2, STARD4, TMEM260, ELOVL7, HYAL1, BCAN, XAGE3, CA9, FAIM, USP20, MTMR6, EMILIN3, CNPY1, FCN2, PXMP2, ZNF354B, TFPT, APC2, DVL2, ZSCAN25, A3GALT2, APH1A, TFF3, COL7A1,
ROPN1, TSSK1B, SLIRP, APEX1, C20orf173, SMARCD1, P2RY14, STIM2, H2AC25, PRF1, NR0B1, TOR1AIP2, KBTBD2, CEP170B, HOXB7, MYL6B, CCL5, CTBP2, PCNX3, SNTB2, PHIP, HCK, GLOD5, WASHC3, NEMF,
SCAND1, HCFC1R1, PLOD1, SMAGP, C1orf226, FAM9C, C6orf47, KCNG4, MARCHF1, PCDHGA5, SLITRK5, NEUROG1, ROPN1L, CARHSP1, OR51A4, SCN1B, HTRA3, AKT3, CCNL2, PLXDC2, HES2, SEMA3D, CPT1B, DBP, YWHAB,
RBM20, IQGAP1, RIPOR3, SFXN1, MRPS30, ZNF83, IL17RD, HOXB8, SHD, GIPC3, DDI2, GFRA4, TIPE1, AP3S1, ARFIP1, ETHE1, CACNA1C, HOXD10, ZZEF1, PKP4, LST1, PTPRT, CD83, ADAMTS18, AZU1,
TMEM214, ZDHHC9, ERLIN1, H3C6, OGA, AQP11, PLIN3, C7orf57, KRT85, FXR1, RASD1, WAC, RAB3IP, SIX1, THOP1, TRMU, AGTR1, C1orf116, FRZB, LCE3A, EPS15, GPLD1, MTFR1L, BTBD7, AJM1,
AADACL2, JMJD8, DIPK1B, H2AC11, DNAJC10, SAMHD1, SLC38A2, LSP1, ARGFX, PACSIN2, MT1HL1, SRSF9, DGKB, SLC39A8, PABPC4, CTSF, TUSC2, SLN, ANGPT2, ZKSCAN4, CLIC6, RERGL, CDX4, PPP6R3, RTN1,
ARID4B, DNAH2, USP4, C6orf52, IL33, APOBEC3B, PMFBP1, OAT, PCNX2, KIFBP, TRMT1, KIAA1143, OR14C36, CLCN6, EML4, COMT, LRRC51, OR1D5, LACTB, CDK17, UTS2B, NMNAT1, RABGAP1L, MTDH, UXS1,
FAM124B, HOXB5, FBLN1, EOGT, BTRC, CNOT2, OR7G2, SMIM1, GRTP1, UGCG, NDUFB11, ILRUN, OR2H2, PSEN2, TRIP12, OTOR, CNOT11, CITED4, PC, BIRC6, RAD21L1, GRK3, C11orf42, PDE1C, SCNM1,
OSBPL9, NTHL1, AP1S2, ZNF263, TADA3, DPYSL2, ACTR3C, CASZ1, TMSB15A, ASB6, KLC2, TMEM179, RAD54L2, ADAMTS10, MEDAG, MAGEC2, EXOC8, SDHAF1, KRTAP5-6, CASC3, RHOC, SPINK13, GRPEL2, SLC35F3, EAF2,
GAN, SRSF5, H4C4, GLS, SUMO3, RIN3, NETO1, KRTAP19-8, PEMT, BIRC2, COA4, JMJD6

Link: https://depmap.org/portal/cell_line/ACH-000277
